Organism: Homo sapiens
Source: TFLink, small- and large-scale evidence (part 1 of 5)

Targets (15298):
H1-4, TMEM216, NEMP1, EEIG2, PIN4, TMEM267, ABHD4, ACOT1, ZP3, TRPM2, RND2, TRIM56, ITGB5, ERG, SDSL, CSTPP1, DEXI, LRRC4C, INHBA, SAMD9, COX7A1, ATP8B1, LIG4, SMC4, CERS6,
RAD54B, ALDH1B1, ARB2A, ARHGAP17, RPL34, MEF2B, SLC25A37, CCL23, SORBS1, VPS50, CASP7, BRIX1, CDK5R1, TPRG1L, CYBA, NTRK2, GEMIN8, KIF3B, RAD17, DNAAF5, SDHAF2, HNRNPH3, VAMP5, YTHDF3, PHF1,
HNRNPU, ELAVL3, CENPE, RETREG2, IFITM1, WDR86, SNX20, BEST3, DNPEP, TMEM273, CYB5R4, ZNF236, SERAC1, NBR1, ZNF319, ADAMTSL5, TMEM175, HSPBP1, SOHLH2, CES1, OCIAD1, WARS2, TIAL1, HLA-DPB1, BRSK1,
FRMD6, DEPDC7, TRPC5, ACTR1B, GPR39, WDR72, OSGEPL1, CTBS, HEYL, CD151, BMAL1, RGS18, CD34, KDM4A, RSPO1, RGS3, C10orf53, MYRIP, GCK, SERTAD1, LRRD1, CTAGE1, FAM3A, PEX5L, WDR33,
INKA1, KCNA3, AIDA, LRP2BP, RETSAT, TMEM237, KLHL18, PMF1, PSAT1, AKR1D1, CD55, ALB, LIAS, TSLIG3A, RPL8, ACAD11, OXSR1, DLEU1, FNDC11, SMARCAD1, GAN, C3orf49, SOS2, DISP2, SYT3,
SRSF3, LRRC49, CYCS, LGR5, SCARF2, ZNF518A, CLDN23, BEND6, DENND4A, CCRL2, CPNE5, CD68, PPFIA4, UBXN1, G2E3, SHE, CDKL1, GLB1L3, ZNF557, GGACT, ACVR2A, BIVM-ERCC5, H2BC17, FAM107A, RNH1,
ARID3A, CD46, BCOR, RUMY1, MYCT1, ATAT1, MT-ND5, COL13A1, RNF113A, CFAP299, D2HGDH, HOXD9, CLVS2, DHRS4, DERPC, TPD52L1, BFSP2, ZNF404, SYP, SPC24, ZNF746, NAGK, EEF1G, EGR4, TMCC3,
ZNF670, SEPTIN12, SUPT16H, TRMT10B, CIMIP6, CREB3, SPAST, EPO, YOD1, ALKBH2, ZSCAN10, DOCK10, RACGAP1, MNAT1, TMEM59L, NPY1R, GRIA2, NFAM1, PBK, ARHGEF19, TDRD1, HNRNPA0, SERP1, ABCA9, CYP4F3,
ADAMTS2, EIF1B, COX7A2, CRYBB1, DECR2, AZGP1, NAPEPLD, RPS6KA4, EIF3H, MDH1, GPX8, EIF2AK4, UPRT, IMPG1, OGN, CALR, NCBP3, SAXO1, CAP1, SLC29A2, TATDN1, AHI1, SLC9A5, EML2, SRPX2,
SLC35H1, DDAH2, REEP1, TBP, PURB, NCEH1, SMPD1, UGDH, RPS3A, MED7, NEU1, KLHL36, SRD5A2, DYRK3, RAP2A, AKR1C3, POU2F1, INSR, GGNBP2, SEC23A, IGKC, TMEM164, KIF18A, SLC17A3, FNDC3B,
HSD17B10, AIM2, TARS1, PTGFR, H1-3, COPG1, ZFP36L1, BRD2, SLC7A6OS, RPL23A, DSC2, MAZ, PTOV1, ATP2B1, C5orf34, TMEM255A, REEP5, PRR23A, HSPA4L, C5orf47, TFAM, ZNF33B, SNX10, FKBPL, CRISPLD2,
LSM3, TRIM2, TMEM260, KCND3, CHI3L2, SECISBP2L, CSNK2A1, SYNE4, GAS1, BTG1, PRPSAP2, ZIC1, KLHDC8B, WDR7, PLPP6, ZNF549, MAPKAPK5, PRAP1, STK36, PRDM16, PPP3CB, KLHL29, ACBD4, PFDN6, ZNF48,
FAM43A, CD63, GRM6, KCNG3, C10orf90, AZU1, MBOAT1, OTUD4, HENMT1, PRDM4, MRPS22, BRD3OS, SCRN1, WIPF3, MPEG1, RAD50, NXPH4, ATP1B1, NELFA, STK35, ZNF547, GUF1, VGLL4, TRAV26-2, DEDD2,
TIMM17B, PREPL, CAVIN1, IKZF5, BCL11B, BPIFA1, MPST, TWIST1, NHLRC3, S100B, MRPS6, SNORC, PAAF1, RCHY1, ACP5, ITSN2, JUN, DDO, CCDC175, BID, IMMP1L, MDGA1, RCN1, EEF1AKMT1, HERC4,
TBX4, SRGAP2C, S100A12, RBFOX3, SACK1E, BRAT1, CHCHD1, SLC22A3, PRMT5, EP300, MYLIP, LHFPL5, SPG11, TNFRSF10B, COL5A1, CAAP1, HEPH, PHACTR4, TMEM63A, ENTREP1, FCHSD2, RARRES2, LMTK1, PALLD, TREH,
LAMB2, ERCC3, SMIM15, CCDC25, BCAS4, ST14, CCDC13, CDIN1, PPIA, ZSCAN32, IL10RB, REP15, HAUS8, RBCK1, ABCF1, CATSPERT, UTP25, KRABD5, APRT, EIF2S3B, MTRF1, SLC4A2, RARB, CD81, DNPH1,
IPPK, ACOT4, MS4A15, LRRC45, GAS2L1, IMPDH2, TMEM187, PRKAG2, SPACA9, TNPO3, CYB5R5, NMD3, NFIC, FAM167B, REG4, MFSD2B, AFP, TRPM6, ZNF649, ARHGAP45, SEH1L, SLC11A2, GNPTAB, VAMP3, RCN2,
TYW3, XBP1, CAPN12, TEDC2, RINL, HOXA6, HOXB5, HNRNPR, SRFBP1, PPM1N, EVL, MANF, TWNK, KIF3A, SBDS, PDE11A, CD7, POU3F1, LRP1B, POLR2D, PBRM1, CALCOCO1, AFAP1L1, KNOP1, GRIFIN,
DSP, YY1, ZNF69, ABRACL, ACYP2, NKTR, IFFO1, AP1AR, GGTLC1, QPCT, ZSWIM7, AP4S1, VEGFA, MAML3, HERC1, GARIN5A, LNX1, TACO1, KIFBP, ASB8, STAMBPL1, KCNJ8, IL13RA2, CENPF, HSPA5,
RBBP4, NCR1, LCORL, TRGV1, INTS12, ZNF423, CARD19, BAHD1, GFPT1, SLC26A7, H2BC12, RAF1, GTSE1, ACSM2B, LAT, CCR1, DOP1B, TCEA2, PPP1R12C, EXOC7, SAXO4, REXO1, DLL4, CD300A, NUFIP1,
POLR3K, LTV1, TNFSF13, IMPDH1, IRAK3, TWSG1, CYP11B1, APOC2, ADAT1, TTC24, FOS, ZFYVE16, OSM, TGFA, CCDC106, SOWAHA, TMEM131, TAF1B, ACSBG1, C19orf47, TPCN2, PRPF38B, AKT2, ACBD3, ST6GALNAC2,
DNAJC12, ARSF, GPR75, LHX3, ROR2, CPA6, RAB14, SLC71A1, ZBTB11, REEP4, SLC39A4, UROS, BLACE, FNTB, TLL1, IDE, MCM9, SLC12A6, BIN3, FBXO38, KIAA1217, AMD1, PPP1R2B, CATSPERZ, ZNF568,
YJU2B, RBM34, PTGR1, PLLP, MYBPH, VKORC1, EHMT2, ADH1B, IGHJ1, MOSPD1, KMT5C, SRARP, FAM237B, RPAIN, ATG10, SIPA1, NR1H3, TAP1, MEDAG, SORCS3, FMR1, LEFTY2, CLIP3, SIX5, PPP3CA,
SALL2, SLC24A1, TXNRD1, TMEM63B, CMC2, ATL1, PTK7, PDCD2L, ZC3H8, SAMD10, EZH2, MIEN1, NCAN, EMD, IFIT1, RAB20, RNF185, RCC1, EPN2, CD2AP, TEAD1, UBR1, CAB39, DGKE, CFAP126,
GPR180, ZNF764, LMAN2L, TNRC6C, ZNF213, ZC3H15, TAOK1, TRABD2B, ZNF81, ADIRF, LGR4, VWA7, ZFHX4, SEC31B, LOXL1, CLPP, SGMS1, LRRC20, KCTD5, SNTG1, ADH1C, SGIP1, GOPC, GRWD1, RHCE,
MID1, ALG2, TFB1M, ZNF382, CFAP206, GPHRB, C4orf36, FAM178B, NAT1, SC5D, GTF2B, ZNF747, ZNF474, SIDT1, TRIML2, PFN1, TNFSF4, LRRC40, C11orf68, BCL2L13, KIF2A, MTREX, PTPRK, STX6, COA1,
NPRL2, AMN1, PIK3C3, CMIP, PLCD3, ARSD, SETD5, KMT2A, UBXN11, TNFRSF10A, DYNLL2, OAS2, POLE2, AP5S1, OSMR, LRCH4, SPATA33, GLRX, TNFRSF11B, RRP15, PSMA8, MED25, MZT1, DENND2D, BMP2K,
KDM7A, TBL3, PAPOLA, IRF2BP1, FOXQ1, PANX1, CCDC83, ETNK2, CACHD1, UNC13B, CRTAM, RER1, KCNN2, ARRDC5, TEC, SMUG1, TMF1, USB1, CLEC1A, COX5B, SKAP1, RASL11B, STOX1, LINC03040, AAK1,
TRPV1, SFSWAP, PPP1R26, NIT2, PDCD2, KRTAP4-4, ADGRA2, SARM1, TCAIM, SLF2, PLAC8, MSLNL, MYADM, RNF146, TSNARE1, DPP7, ASL, SPPL3, RBBP5, NFATC2, RWDD1, STAT5A, NINL, AMMECR1L, CAV2,
PSMD9, CFAP263, NDUFB1, UGP2, PTPN6, TFCP2, GGT6, C16orf95, SH3TC2, MRPS21, BSND, KIF1A, CDK17, ORAI1, MTMR14, COL1A2, KIF11, KAT6A, PRKDC, ZSCAN23, ZFY, SSTR1, CDO1, PARP4, SERINC1,
CEMIP2, AASDHPPT, PIEZO1, SRRM4, TTC4, NUDT21, DDX19A, LYPLAL1, FLII, INTS15, ATP4A, KIAA1143, FXYD6, PCBP3, ADORA2A, FLOT2, DHX9, MT2A, MAML1, PLXDC1, ZIM2, PRPF18, PCNX3, CBL, RNASEH2C,
UBE2Z, CHIT1, BCO1, DKFZp434P228, GATM, APLP2, ZNF607, SPICE1, ATP5F1D, PPARA, XYLT2, TRIAP1, CLEC2D, CFAP119, NDFIP1, SPRYD4, NECTIN3, CRCP, PA2G4, PDHB, DNAJB14, CDK1, MPZL2, LCK, IFNL1,
TSPAN32, DUSP1, PSCA, DDX55, USP49, ZNRF1, SIRT7, HOXA3, PRCP, SLC50A1, FNTA, CCDC28A, MID1IP1, ADNP, PFAS, PTPRJ, SLC23A2, ZNF680, AGL, RAB35, ANKRD33B, DPH3, ATP6V1G2-DDX39B, ORAI3, IL16,
FOXRED2, EIF2S1, YIPF2, DKK3, WEE1, ACADSB, MIER3, SLC36A3, APELA, TTC3, H2AC12, CTXND1, EPN3, SHISA6, GPS1, ST18, CD1D, PNMA8C, ITIH5, STAG3, TNIP1, IL2RA, AKNA, BAG1, HDIP1,
CRKL, CIMIP4, CPSF6, IMP4, NRN1, ARHGEF26, ZC3H7A, TMPRSS6, BRSK2, ZNF266, YIPF4, URGCP, GPBP1, ZBTB18, ADAM2, RTEL1-TNFRSF6B, CACNB2, PIP4K2B, VPS51, IL22RA1, SCAND1, ZNF670-ZNF695, CD276, NFKB2, MRAS,
PRR4, S100A16, CPT1A, ATP6AP1L, AQP3, SH3BGRL2, FYN, CDK5RAP2, FBXO42, DCHS2, GIT2, CTSZ, HNRNPUL2-BSCL2, NUDT2, SLC27A6, JPT2, CPOX, TPM2, DNAAF19, BLTP2, PRUNE2, MCF2L, EED, LRRC74B, TRAK2,
TFIP11, MGAT4C, CYP2B6, CCDC183, MTFMT, SGSM1, SLC1A3, ATP10A, NARS1, TACC2, LYRM7, C12orf43, RALGPS1, FHL3, YTHDF1, BRPF3, SNAP29, AFG2A, ETFBKMT, LMOD1, DPF1, EEF1AKMT3, MIF4GD, PLA2G12B, GPATCH3,
PNP, RPS16, CFAP97D2, TEFM, XRCC1, UHMK1, TLN2, DYSF, DVL2, FLT1, MEX3A, ZNF23, AHSA1, ZFR, LRRC69, THAP11, TCF7L1, IFT38, TSACC, TBX10, CDCA7, TSPAN1, PPP3CC, IDUA, TMPRSS15,
TULP1, RAB11FIP5, DAB2IP, ASCC3, H3-5, RBM3, PLD1, UNC5CL, TMEM140, TOX, NGDN, SLC7A1, PRR3, VPS13A, PTCD2, SOCS4, PTGDS, NIPSNAP3A, ZNF57, MKRN3, TSN, GNL1, PLPP4, MAMDC2, NEDD9,
FSCN2, TMEM243, MTG1, SEZ6L2, AQP5, PCDH19, ADGRB2, IGSF22, TRIM37, FCGR2A, DRGX, PRSS57, ODF2, KAT2B, KANSL1, MRPL43, QNG1, LYZ, PRDX3, TAF11, TBX3, GABRP, VPS45, GABRA4, RALB,
BBS7, CNTN4, PRND, SAMD5, ZNF25, SLC25A21, CCDC91, NDUFS1, ERVK3-1, CIZ1, IQCB1, TRIM6, A1CF, IGLC1, PDX1, TMEM141, CEP350, HK2, WDR45, DUSP26, TIMP2, NAPA, AKAP19, STOX2, CEP63,
COPS7B, ERLIN1, SEMA4G, ANKH, PDLIM1, NUP210, HMCES, PRTG, PREX2, PSMB4, FBXL9P, STK16, ABHD16B, MSGN1, FOXR1, UBXN6, TBC1D9, LST1, PLEKHN1, CLMB, SELENOO, RPS8, FZD5, NAALADL2, AUTS2,
CDCP2, STRADA, TMEM117, VSIG10, MAP2K7, IMMP2L, HK3, APOLD1, MICOS10, F13A1, HPGD, RARRES1, CREBZF, TTC14, PIAS2, LARS1, LCOR, RNASET2, CALR3, ADGRA3, DNASE1, PLOD2, GREM2, CHRAC1, CHRM3,
ERAP1, PCMTD1, ABCA8, SLC30A7, ZNF114, FAM20B, CEP44, EPN1, MYOZ3, PRPF19, JAK2, FAM3C, EEFSEC, LRTM2, LRWD1, MAP2K3, PIGM, CNR2, NR4A2, CWF19L1, PRCC, MAP3K14, CITED4, ISG15, KANK1,
SLC25A2, COQ6, CHST10, ZNF775, ZNF638, WDR20, CSMD1, RHBDL3, LACTB, HOMEZ, PIK3CD, DNAAF11, CDK5RAP3, MTRR, SYNGR1, TRIM50, ARHGEF25, IVNS1ABP, CFDP1, RASGRF1, CENPK, SCAMP5, METTL24, FKBP3, INTS11,
GAL3ST1, RSL24D1, NOS3, FAM111B, MOGAT2, L2HGDH, UHRF1, PSMB7, TRMT112, AMER3, KARS1, GPC3, PLEKHO1, TNFRSF17, CDKN1A, TMEM229B, KCTD8, KRTAP5-5, MCM6, POLB, FZD8, ECPAS, ALG11, HES7, DKK1,
UBE2S, SEC14L3, RNF19A, KIF2B, FHIP1B, CLTC, COPS3, NUTM1, B3GLCT, CYP2D7, RNF223, MEAK7, SYNE1, HIBCH, ITGAM, FFAR3, BUD13, TEX51, IFT74, OASL, RMND5A, ARMCX4, DCPS, ASB18, ZNF783,
IKBIP, DKC1, ACAD10, STEAP1B, ZNF84, AP2S1, SORT1, AVPI1, CARINH, LSM8, RAB28, CSTF2, TTYH3, TRIM68, TRAF2, LTB4R, NFKBIZ, FCAMR, KCNK9, VEPH1, EXOSC9, E2F6, CTSH, TMEM14A, KRI1,
FAM78A, NPB, TREML1, HS3ST2, IFNLR1, C1orf226, ELFN1, MGRN1, HAPLN2, DISC1, ATG12, HPX, TTC27, CARMIL3, NRG1, PTGES2, VEGFD, PCNX1, PRAME, CCAR1, NPM2, TTC5, TNFRSF9, ARID2, PHYKPL,
FHIT, IGHV1-24, TMEM143, FXYD1, PSTPIP1, APOBEC1, PAMR1, FPGS, TCEANC2, NLRP1, ZNF283, SET, LILRB2, POLR3D, NDUFC1, PLCD1, POFUT3, TRIM3, ZFP14, CEP19, ZNF74, ZFC3H1, TIMELESS, LMO4, SLC4A5,
KCNK16, XPO1, HP, CSRNP3, KIF20A, CABLES2, CANT1, PPIG, OPN1LW, FURIN, VEGFC, FCER1G, XAF1, BLTP1, SEPHS2, C1QC, MPIG6B, MKS1, KRTAP12-1, USP28, CHFR, ZHX3, MORC1, ELOC, IDH3G,
FKBP1A, UBQLN1, TMEM176B, GPBP1L1, DCAF7, OGDH, CACNA2D1, NDC80, CD86, DENND1C, CSGALNACT2, COX6A1, TRIM4, TIAM1, PTPRC, RPS6KL1, DEGS2, CCDC194, AKAP12, KLHL41, RAG1, MPI, PDE6B, GSDME, RPA2,
ASIC2, ZC3H14, TUBA8, SLC25A22, SGSH, RMI1, GAK, EIF4A3, LOC100505841, POLI, RDH16, LAMC3, NR2F1, TSNAX, DENND2C, SEC63, BCR, CDH9, TRAPPC1, LAMTOR1, PPIH, ITGA9, H2BC3, SCG5, IL2RG,
CRYGN, LRMDA, ZBED6, CGB7, REPS1, ZNF317, NXF1, GRHPR, MBIP, PHF21B, GFAP, SLX4IP, ANO8, PAG1, PAX7, SNX15, PACSIN2, MEGF10, APOF, PDZD4, BLK, RAB40B, CHAC1, PIF1, BMERB1,
ALG10, RMI2, ERAL1, PIK3CB, EPHA3, COG4, KCNJ15, P4HA3, TMEM161B, PLA2G4F, DUSP14, MTFR2, TMEM179, MOCS3, ANKRD49, TAPT1, AGRP, THBS3, GJD2, SMIM11B, VTN, MAP6, KLHL12, HGS, ZHX1-C8orf76,
GPR143, COX4I1, RBM18, TIGD5, NREP, RPS25, RGS9BP, WWP1, INVS, NHEJ1, TAX1BP3, TOR4A, TMEM254, ZNF532, SETDB1, PARP6, DBNDD1, B4GALNT3, TNFRSF12A, HGFAC, TMEM88, ZBTB7A, FNIP1, SPIRE2, ZNF771,
PIK3R3, PPIL2, FBXO7, PARP2, CCNQ, PAQR6, ZDHHC14, CMPK2, ZNF563, CR1, U2AF1L4, GABRE, CCDC157, RCBTB2, VPS4B, TIAM2, WDR73, CYP7B1, GALR1, BANP, CFAP99, TRBJ2-5, SLC27A1, TRMT5, GATD1,
ZNF106, RPL28, INPP1, THSD4, ATXN10, PAQR9, LDHAL6A, PANK1, CFAP92, SRA1, COLQ, SULT4A1, ERBB3, RCAN1, LAMP1, PACS1, TMEM35B, FCHO1, CFTR, ASB6, VRTN, OGFRL1, SLC5A2, PGRMC1, ARID3B,
ARRDC4, DPEP1, CAST, RELL2, PLIN1, SLC30A6, RMP64, CFAP157, NPHP3, FBLL1, PLEKHA5, ARPC4, PCYT2, FNDC3A, MICAL2, ST6GALNAC3, MOGAT3, FAU, DUSP9, NUP155, WDR93, LRRC38, MBD6, CKS1B, RNF215,
IRF6, EXPH5, PISD, IFITM2, TTC13, HP1BP3, NCDN, SLIT1, DSTN, CDON, TYROBP, C1QTNF2, ATG9B, AMBRA1, ZNF687, SS18L1, DIAPH1, CD48, SLC39A13, STX17, ACVR1, SNAPC5, NECTIN1, DLX3, PPP1R3A,
SSBP3, DAB1, CELA3A, DUSP28, WNT7B, ZNF273, AKIP1, HERC2, ZIC2, IKZF3, PPP6R2, PES1, ROR1, URM1, AP3S1, BBC3, TUFM, ACOX3, CCNG1, AOPEP, TRBJ2-7, SHBG, LDHC, DTWD1, CRLF2,
SMLR1, TNFSF11, POLD2, TADA3, SLC22A17, ZNF570, SLC16A2, UGT8, MKRN2, KCNK10, PSMD12, TMC8, NHERF2, RFK, RFC1, OSCAR, FAM86C1P, LOC400499, PHRF1, CCDC69, TRIP6, BAG4, CCDC136, LSM10, KCNIP1,
KIRREL3, EXOSC2, CPSF2, CDKL2, GLOD5, MAN1C1, GIMAP8, PITPNC1, EGFL7, ACSS1, MACO1, TSEN2, SLC17A5, SKIDA1, NCAPG2, CARD6, LMO1, EIF2B4, XPR1, PSMA4, FMN1, C11orf98, ITIH2, MTO1, CPNE8,
PPP1R16B, MOCOS, PRKAA1, NEURL1B, MAF1, RIOK2, RPS12, SEC13, TMCO5A, RFESD, SEMA6B, MAP4, LAMP2, DPH1, C12orf56, MRPL2, CEACAM1, FAM151A, MTRFR, ZNF510, PON1, SERBP1, PRKD2, SHOX, PSMD4,
SGK3, NAXD, PACSIN3, PHF3, CACNA1I, SPSB3, CPA4, SLFN13, NIT1, SERHL2, HAPSTR1, POLQ, OCA2, ZNF439, SHC3, TMEM192, KLF3, PCNX4, GAPVD1, TBX20, C11orf65, ZNF296, ACOX1, SAR1A, DOK5,
TRMT6, SYS1, PELI2, CHUK, NAT10, YIPF6, FGD6, ITLN2, ITGBL1, FRAT1, FAM78B, PLD4, MMP24OS, SLC27A5, PPP1R12B, RPSA, ECHDC3, SAMSN1, SH2B1, POM121C, PCGF1, CTSS, S100A4, TKTL2, MIS18A,
CAND1, SLC6A13, HPS5, KCTD19, CALU, YRDC, DDX39A, PARP3, S1PR1, SIPA1L2, GPSM3, TMEM82, SEC22C, NDUFA11, NPAT, PTPA, EFR3B, DPH6, SIGLEC11, PDE12, SPATA12, TFDP1, RHOBTB3, CD6, YPEL5,
SMG8, DNAH14, STX4, TNFSF9, FAM240C, SLC1A5, RELA, VMA21, TMEM147, WIF1, HTR3A, CLCN4, POU2F2, MRPL18, MANEA, NFKB1, GCLM, LPAR5, MTMR10, GFUS, CCR3, ANO1, MSRB1, PBDC1, SMIM36,
IFNAR1, ATAD1, EDRF1, DHX30, LUC7L3, NKAIN4, SSNA1, FGD3, GLI1, AK6, SHROOM1, KLF6, CCDC71L, ACOT6, WDR13, NOC3L, PEX7, CIMAP1C, WDR97, AGBL2, ZC3H7B, KIF1B, STIMATE-MUSTN1, LBHD1, VAMP7,
LAT2, RGS10, NCF4, SYNM, ABCD1, ATP5MK, FIS1, AMBP, SYPL1, UBAP1L, ZMYM5, LZTS3, DCAF16, EID1, RAB4B, MARCHF4, MCPH1, GSTZ1, NSMAF, TGFBR1, RBM5, FAM163A, GARRE1, SYPL2, SCLY,
SLC20A1, TNIK, ZNF414, VTA1, CEP290, RIC8B, ACADS, AKR1B15, LMAN2, IL40, UBE2I, VWA3A, EYS, IL5RA, IFT20, ISOC1, IMP3, ZNFX1, FDFT1, TTLL7, PIEZO2, LMBRD1, PGGHG, RAC3, GPER1,
CYTL1, PRTFDC1, KPNA2, RASSF8, ABRAXAS2, PODXL2, CPSF3, MRPL55, CEP57, ACSF2, IRF9, CEP83, SPSB1, GRK2, NUDCD3, THADA, ARFGAP2, ISM1, STIM2, ZNF608, PPP4R3A, KRTCAP2, MYT1L, CEBPZ, RSPH6A,
ZDHHC15, DCAF11, ZCCHC7, SUSD6, MGST2, FBXO2, ZNF428, CDH5, SUPT4H1, TRAPPC5, RUFY4, MFAP2, ZNF138, CCDC120, AARSD1, GRM1, DEPDC4, YTHDF2, ITM2C, AZI2, KIF15, CEP295, MCEE, S1PR2, PIGV,
GDAP1L1, CNOT7, IQGAP2, SHISA2, UGT1A1, GINS1, DSC3, KNTC1, GRK1, KLHL35, TIMM23, NYAP1, CD22, NOXO1, PDCD11, SMAD6, SAXO5, FSIP1, CISH, PELO, DDX46, SPECC1L, EAPP, MTHFD1, INSRR,
SMIM26, PPIL4, HMGCS1, SCN8A, RTN1, AOC1, HPF1, ACAN, AURKAIP1, RIOX2, ATPAF1, NOP58, ESRRG, ARAP3, NKX1-2, RNF214, MRPS15, WFIKKN2, B3GAT3, XK, SERPINA7, RTL10, PSMC4, LGALS1, C16orf54,
INHBE, CAPN7, ACTA2, NUP62, TMEM39B, SPIDR, PDS5A, ZP1, ELP1, BCL6B, GRAMD4, AP3M1, TMEM67, LIMK1, APOB, FBLN2, ANG, GALE, ANTXRL, ZFP36L2, FYTTD1, MTM1, SHISA4, WDR12, MRPS33,
SERPINB1, LYN, NDUFB11, SPAG1, PSME2, SASH3, CFAP97D1, MCOLN1, GPR88, CLN3, MED28, METTL2B, IFNA2, MUCL3, CD180, RIMKLB, KDM4D, PSMD13, TAB3, TP53TG5, APOBEC3C, CACNA1C, ZRANB2, PMPCA, PELI1,
SLC31A2, PLAGL2, TRBJ2-1, NOXA1, CHD8, SLC22A31, C1orf122, NDEL1, HPRT1, USP44, RTP3, ARMC7, UBE4A, MPZL3, GNAO1, FAM169A, LRFN4, BAG6, TSSK3, CECR2, DPY19L2, TDP2, RICTOR, ST3GAL2, EVA1C,
CD8A, GDPD4, SCO1, RPAP1, TTPAL, FRZB, MICU3, SMAD4, ANLN, MRPL34, ABCF2, RRAGD, C20orf141, YIPF3, SPHK2, USP34, PLPP2, C17orf100, S1PR4, RPS23, SCGB2B2, RFX2, FEZ2, KIFC2, GOSR2,
KCNJ5, BATF, ITPR1, BFSP1, PARVG, AKAP9, WSCD2, NAPG, MMADHC, SNX17, METTL25, TMEM65, ZNF43, HNF4A, PTGER2, GIMAP5, BGLAP, TRIP12, BTF3L4, PLXNA2, TRERF1, SLC25A14, TBL1Y, TRIM66, ARL6IP4,
CDS2, TCP11L1, INPP5D, ZNF197, ACER3, ZC3H13, CCNYL1, SLC9A1, EPS15L1, BMF, CACNB1, ADAM11, NKAIN2, EFCAB11, NAP1L5, ELP5, CFAP58, CDC14B, COQ7, MT-ND4L, CPEB2, USHBP1, ZNF841, MCHR1, BRAF,
AGA, AKAP11, SELENBP1, ZNF212, VPS13C, PABPC1, EIF4E3, MFN1, TBPL2, COG8, NAT14, DCUN1D5, ZNF653, EFEMP2, CLDND2, FGFBP3, TENT5C, CYTH2, LHFPL1, CEPT1, NUDT8, ARC, ST3GAL5, RSPH14, MBTD1,
GPBAR1, B3GAT1, F12, CPM, PLCB2, XPNPEP3, FUT9, CFAP300, MAVS, ECE1, CREBRF, LCLAT1, HS6ST1, ERCC4, IL12B, ANKRD18A, ATP13A1, TEDC1, UST, KLK15, FOXO1, LEAP2, HNRNPLL, AIFM2, ARL5B,
FAM110A, LNP1, SH3BP4, SMIM30, PKN2, NDUFB7, TRMT61B, PCGF6, MLLT1, CHIC1, SAMD14, RAPGEF2, SPRED3, EMC3, KCNN4, TRAJ39, SFTA2, NMRAL1, MUC2, NKX2-1, CLIP4, CLUL1, LDLRAD3, SACK1D, IGHJ2,
ST8SIA1, SPSB2, CGNL1, DSCC1, DUSP15, MAPT, STARD8, PI4KA, GUK1, FCRLB, NKPD1, SPATA4, UFC1, THOC1, SPINK2, SAP30, TFPI2, KRTAP29-1, CDC73, VWA5A, ARRDC1, TGFB2, SOCS2, PHOSPHO1, HINT3,
HECW2, ATP5F1C, PAK2, EIF2S3, COXFA4L3, REC114, MPP4, OVOL1, ICMT, MARCKS, MED1, RAB33B, USP14, NME1, ONECUT3, NUB1, MOGAT1, CDC42, ALDH3B2, LCA5L, ZNF155, PEDS1-UBE2V1, ZNF2, CLCN7, PMFBP1,
MRPL54, SLC25A46, ITGA11, CBR1, CNDP1, CAPZA1, FASTK, CATIP, DZIP1, IP6K3, VTI1A, PTRH2, CCDC59, GOLGA4, MRPL53, H1-10, GALNT11, BIRC5, PCDHGB7, ANKRD39, CRELD2, TREX1, CLEC4E, MRPL32, NCOA3,
KEAP1, RASD2, NEIL2, TMEM225B, C19orf33, LMLN, SPTAN1, ZKSCAN7, ZNF235, IRS2, SLC22A11, PTPRS, ZNF329, CYP39A1, PTRHD1, PIP5K1C, CXCR5, TRBV27, PASD1, ZNF717, PANK2, SNAP47, TCF4, SLC45A1, PTPN12,
SIGLEC5, ARG1, NSG2, TRIP10, TGDS, HACD1, ATP5MC1, OPRL1, KDM5C, EPB41, SMC2, ATP5MG, SPECC1, MT-ATP6, NUP107, GBX1, ADCY7, MTERF1, PRR18, MYO5A, DBR1, C18orf32, IDS, CACNA2D4, ACAA2,
EEF2, GNPAT, FAM20A, GABBR1, TNC, RAB9A, RPL5, SNTB1, VWA2, PHETA1, FGF20, ALKBH4, IL1RAP, SLC10A3, OGDHL, ZNF616, MANSC1, UGT2B15, CCNI, PER1, BANK1, DPM3, PYGL, ENO3, TP53I13,
ZNF688, HOMER3, IBTK, B3GNT4, LRPPRC, MIR9-1HG, RANBP10, CYP4A22, ASGR1, KCNT2, GPT2, ODAD3, FAM50A, ZNF614, ANKRD63, VAMP2, B3GALT6, RMDN1, PLPBP, ZNF354C, SGPL1, CCNT2, PBX2, TMEM161A, SERINC4,
ASB3, ADO, DVL1, LMX1B, KRT8, GPATCH1, FBLN7, DMPK, HMGA1, ZNF621, BACH2, FHAD1, BNC1, FOXS1, ADCY5, IFNGR2, NMNAT3, SYNC, FABP2, NACAD, USE1, NOX5, LARP4B, BTBD7, ADAT2,
ASMT, TAX1BP1, ARL4A, OCIAD2, TRIM21, CCDC158, RAC2, TMEM208, ELP6, ROBO1, DAXX, ZNF582, GNPNAT1, ZNF813, GJC3, PLD6, RNF24, CRYL1, PLEK, CARD14, SPART, GALNTL6, PON2, MSX1, APOBEC3B,
TMEM95, COCH, DOCK4, ARHGAP30, ADRA2B, DNTTIP2, AXL, CNR1, AP5M1, SNW1, NCALD, TANK, ARHGDIG, ZFP82, MARCHF2, GK, MACROH2A2, PSMD6, ZBED8L, NTN1, CARMIL1, HMGA2, ELF3, GRHL2, SLC2A1,
PTPN13, POM121, AIF1L, MAP6D1, POLD4, TENM2, SHOX2, BLM, ALDOC, SMG6, TRIM7, GPKOW, C5orf24, HAMP, SLC18A1, LPAR6, RNFT2, GREM1, TIPRL, REL, LCN2, METTL21A, PKLR, PI4KB, GSTM1,
NSMCE1, DYNLT4, P2RY8, TMEM184B, CALM3, CXXC4, CCDC82, LANCL1, ABHD15, KIF13A, TOPBP1, LAX1, ABCA10, SAP30BP, AMIGO3, ORMDL3, VPS13B, STT3B, CDYL2, RAD52, MEST, KCNE3, SERINC3, UGT1A4, VSX2,
UBE2U, NPIPB2, LENG8, TUBA3C, SF3B2, RDH14, ALDH8A1, ACE, FCMR, ZNF862, AFG3L2, SSB, FBXO44, PRRC2B, YWHAB, PRKD1, ACKR2, ZNF169, HSF2BP, ANKRD17, ATXN2, APCS, ANKRD62, RXRG, DAPP1,
TMEM42, GATC, FOXD2, ANAPC11, STRAP, MREG, ZNF596, GH1, PIDD1, MACF1, ARPP21, ARHGAP23, FADS3, TMEM214, KCNAB2, TLCD5, TBC1D20, ABCA4, ATP5MGL, CYP4F2, PLA2G2C, AP5Z1, UBE2E2, KATNA1, ADAMTS7,
LSG1, NFATC1, MKNK1, HSD17B7, TSPAN11, CSPG4, IFI44L, BPGM, ERCC5, FAM43B, RFT1, SPOP, CCDC186, B3GALNT1, SARS1, RLIM, GRID1, SYCE1L, MAP3K5, GPRIN2, PTDSS2, EPAS1, VMA12, FBXO32, KLK2,
GON4L, ATP8A2, ZNF736, MPZL1, ZBTB46, NOS1AP, SLTM, AGXT2, CIAO1, MUC5B, C3AR1, DRD5, RPL7A, JUNB, PUS3, DOK2, SFTPC, RAP1GAP, CERT1, SKA3, PRKG2, AGFG1, CPLANE1, IGFLR1, SPEF1,
FANCB, CADM1, PAIP2B, PTBP3, MIB1, NAF1, C11orf71, GABARAPL1, PDCD4, H2AZ2, GIMAP1, FAM120A, ZNF19, SCAMP3, TIMM22, IFI16, PGPEP1L, ZNF320, SDC1, FMO2, MIF, ZNF689, TMEM250, UBD, TUBG2,
NSA2, KIF18B, PATZ1, DNAJB11, TEX26, CFAP298-TCP10L, TGM2, F10, ZNF530, CD300LG, ZNF28, ING1, ZGRF1, CCNJ, OGFOD3, STAP2, ZNF181, SNX13, LDAF1, ENGASE, USP48, GHRHR, KRABD2, TMEM72, ZC2HC1A,
KRCC1, GORAB, TDRD5, RAB32, PSMD2, TMEM247, MFSD6, GALNT13, CCDC28A-AS1, UBAP2, PRR14L, BCS1L, FOXN4, ALKBH5, ZDHHC8, NDUFAF4, MYO7B, DENND2A, KCTD2, ETF1, FLYWCH2, RIOK1, KLRC4-KLRK1, ZNF214, CALCRL,
RNF138, COPS8, USP21, TOMM20L, NETO2, TRNP1, G6PC1, TMPPE, SNTB2, NUBP1, CCNE1, FAM133A, RUFY1, ANKS1B, WDR76, BACH1, BTG2, RAB11FIP1, HS3ST3B1, WIPF1, EIF4B, CNDP2, CNBD2, PCDHA11, KRT13,
ESRP2, SREK1IP1, YBX3, RAMP1, KLC4, GIT1, PCF11, VIL1, FITM1, KCNK15, TMPRSS12, DEPP1, TMEM256-PLSCR3, FKSG59, CCNB1, FAM193A, CNN3, RBBP9, TDRD15, SMYD2, SPAG5, ESAM, SEZ6, BARX2, ESCO1,
EIF4E2, ZCCHC12, QDPR, GPRIN3, PARD3B, GZMK, REV3L, CNOT1, CRYBB2, TMEM108, STK25, GNPDA1, SRSF7, NPAS1, RNF130, NMUR1, YEATS2, COPG2, PIK3R1, DAPL1, IRAK1BP1, ETS2, CXADR, XKR6, ETFRF1,
ARF1, BRCA1, P2RY13, MARCHF10, PPL, C8orf34, AKAP1, TMEM17, TAMALIN, TRBV7-3, ATP6V0A2, ADD3, MYO1E, ZNF718, GKAP1, TOGARAM1, MZF1, BTBD1, IL4R, AQP9, LOC102724652, CAMK1G, NOL4L, SLC22A2, TPRN,
LGI3, KRTCAP3, RTP4, KLHL11, MAP2K1, CFAP77, ARGLU1, CD247, TSPAN31, RPN1, RASAL3, TSLIG2, NODAL, GDPD1, DHTKD1, NFKBID, POLR3F, POM121L12, CYP2C9, E2F7, HACL1, FAT4, SRRM3, CKAP2, MR1,
PPP1R2, TMEM52, FAAP100, MORC4, SEC22B, INCENP, PHC2, KATNBL1, UBN2, SIRAL1, GSG1L2, DNHD1, IRF1, FIG4, NCOR2, GUCY1B1, KISS1R, NOL11, MINAR1, THAP10, RPS11, AAGAB, NSFL1C, ABCD2, KIF5B,
ANKRD34C, DNAH12, TCEA3, LRRN2, RACK1, TSKU, ARHGEF28, TMEM97, CLK3, MYO1B, JMJD6, SORCS2, TMEM132A, SENP2, TUBA1B, MED16, NLRC3, MMP25, TRAJ22, TBC1D7, BOD1L1, RIGI, RPS18, GCH1, ZNF239,
PROB1, NUDT4B, SPACA6, CALB2, HOXA7, ALDH6A1, WNT7A, GNE, BDH1, ZNF470, NAA35, KPNA1, PYROXD1, GCSAM, DHRS7B, TUBGCP5, PRMT6, PMVK, NR4A3, NDUFC2-KCTD14, KANK3, ARHGAP9, HKDC1, MINDY2, SYN3,
KLC2, USP40, SLC66A1, DNASE1L1, DAPK3, DNAJB13, BTNL8, UNK, ICAM4, PSMC6, TET1, MRM2, DPEP3, ATG101, MKLN1, ZNF41, FAM184A, RXFP1, ZBTB45, ZNF511, EXOSC8, ZNF646, CDK4, C6orf163, KLHL13,
DNAJB1, PRDM1, PYROXD2, UGT1A6, ILDR1, MLANA, ATOSB, TPH2, INO80D, SZT2, NES, FOXL1, SIN3B, SAP25, TM2D2, EPHX2, CIRBP, RASGRP2, RPL10A, NOP16, BCL11A, CFAP45, SMAGP, VARS2, ELF2,
OSBPL6, IGHJ3, SPESP1, NCBP2AS2, TMEM120B, DNAI3, CMPK1, POMK, RPS26, CD2BP2, SYVN1, NF2, CREB3L2, ZFP37, TM6SF1, GPR160, ZNF70, MARVELD1, CYP2D6, FGF16, ACTN4, ANAPC5, MIDN, SNAPC3, ADAR,
H2BC21, POLR1A, SLC25A42, ARHGAP33, SSH3, MYOM1, TSC22D1, ATP6V1B2, FBXL18, GFM1, INCA1, PGLYRP1, HAS1, MVB12A, LMTK3, GUCY2C, SFXN2, HS2ST1, FXN, METTL18, PLCXD3, PYDC1, ITGA6, STK32B, ALX4,
UBE2A, ASPHD1, DOLPP1, MEIOSIN, SECISBP2, POC1A, TSC22D3, MTCP1, ARMH4, RBM33, AEBP2, CEP20, MRPL38, SCN2A, DRG2, LURAP1, SH3GL1, PDZK1, FAM216A, POP7, RPS19, SOCS5, CFAP91, MXRA7, ZNF483,
GSPT1, IFT56, CRTC1, AGPAT4, SAC3D1, NPLOC4, MAN2A1, SYN2, PKIA, CGREF1, DZANK1, TBXAS1, ZNF671, ENO1, CCL25, MSANTD2, MEGF6, ACTN3, TIMP1, LRRC41, VSTM2L, CCDC124, OGFOD1, TRAV6, RPA3,
ZMIZ2, PPP1R13L, ROBO3, PIGB, UBXN4, COG3, SLC22A7, OXLD1, PAM16, BMPR1A, SCNM1, CCAR2, TEX55, FAR2, DOP1A, MICAL1, FAM110C, TMEM183A, TMEM116, TSPAN4, KIF27, PDCD6, BTBD6, CLSTN1, FAM228A,
LRBA, ZNF440, TRBV7-7, SELENOK, TMT1B, ARID4B, RAPGEFL1, SPATA18, POU6F2, PRR16, PIM1, LIMS2, GALNT17, VCPIP1, COX6B2, GGCT, POFUT1, MAPK8IP2, FNBP1, NDUFB2, GCAT, PCDH7, CCN1, FANCD2OS, ADGRD2,
DELEC1, RPL30, BLOC1S5, MFAP1, ZNF749, LDLRAP1, SHPK, TBPL1, EFCAB12, KRTDAP, MMP17, TSFM, HOXC10, NLRP2, PRORP, SNRNP35, SDR42E1, PGM2L1, RAD18, ATG4B, HCLS1, DAPK1, BCO2, NUCLEOLIN, PASK,
SETD4, PLEKHA1, CCR7, PARM1, ESPL1, GTF2F1, MAP3K12, FANCE, PLA2G15, MC2R, GLB1L, ZNF142, IGLL1, CCDC30, SLFNL1, SETD1A, CDK11A, RRAGC, NTAQ1, BUB3, MMRN1, ATF7IP2, TCP11, ATP4B, FAM131C,
ZNF134, RAB26, MED21, HHAT, MAX, CTSC, CCNJL, CBFA2T3, MTPN, MTRF1L, C11orf52, ZNF766, BICDL2, OTOF, ZMYM4, USP54, MPLKIP, GOT2, HTR5A, COQ10A, HMMR, TAS1R1, DRP2, NDUFS8, PRMT2

Transcription factor: RXRA (retinoid X receptor alpha)
